aspartic-type peptidase activity (GO:0070001)
Caenorhabditis elegans, WormEnrichr library Coexpression Predicted GO Molecular Function 2018

Set type: genes predicted for the term from their co-expression with genes already linked to it

Genes (199):
aat-6, abhd-3.2, abt-4, AC3.5, acl-7, aco-2, acox-1.4, acox-1.5, acox-1.6, ads-1, alh-1, alh-11, alh-12, alh-8, amt-4, apy-1, aqp-7, aqp-8, argn-1, asah-1, asah-2, asb-2, asm-2, asm-3, asp-1,
asp-12, asp-14, asp-2, asp-3, asp-5, asp-6, asp-8, B0303.11, bcat-1, bcmo-2, best-7, C14H10.3, C18B2.5, C26B9.5, C31H5.6, C38H2.2, C46G7.1, C49C3.10, cah-4, cat-4, ceeh-2, cept-1, cest-1.1, cest-1.2, cest-13,
cest-2.2, cgt-2, cpl-1, cpna-1, cpr-1, cpr-4, cpr-5, cpr-6, cpr-9, cpz-2, csq-1, ctl-2, ctsa-1.1, ctsa-1.2, ctsa-2, ctsa-3.1, ctsa-4.1, cyp-33C7, cyp-33C9, cyp-34A8, cyp-34A9, cyp-35A2, dhcr-24, dhs-3, ech-7,
elo-1, elo-2, elo-5, elo-6, endu-2, eppl-1, exc-15, F09C8.1, F09G2.1, F19C7.2, F19C7.4, F22E12.1, F32H5.1, F35C8.5, F56F10.1, fard-1, fat-2, fat-3, fat-4, fat-6, fil-1, flr-1, fshr-1, fut-1, gba-1,
gba-4, gcp-2.1, gcst-1, ges-1, gldc-1, glt-1, got-1.2, gst-36, gta-1, haao-1, haf-4, haf-9, hmit-1.3, hpd-1, inx-16, ipgm-1, itr-1, K07E3.4, K12H4.7, kin-16, klo-2, lev-11, lgc-32, lgmn-1, lipl-1,
lipl-2, lipl-5, ltah-1.2, mct-3, mct-4, mdh-1, mop-25.1, mrp-3, mxl-3, nhr-8, nhx-2, nkb-3, nlp-40, oatr-1, osm-11, pbo-4, pcp-1, pcp-2, pcp-3, pcp-4, pept-1, pept-2, pgp-11, pgp-3, pmt-1,
pmt-2, pyk-2, R07E3.1, R09F10.1, rhr-1, sek-4, sgk-1, slc-36.2, slcf-1, sma-10, smd-1, smf-3, spl-1, spp-1, spp-5, srp-6, sulp-7, T16G12.1, tba-4, tdo-2, tnt-2, tpi-1, trak-1, ugt-12, ugt-17,
ugt-2, ugt-22, ugt-44, ugt-58, ugt-62, vha-11, vha-12, vha-16, vha-4, vha-5, vha-6, W02B12.1, Y105C5A.24, Y16B4A.2, Y32F6A.4, Y32F6A.5, Y32F6B.1, Y40H7A.10, Y47G6A.5, Y51B9A.9, Y65B4BR.1, Y73B6BL.37, Y7A5A.1, zipt-2.1
